Organism: Homo sapiens
Source: Probes & Drugs

Targets (5):
- NPC1 (NPC intracellular cholesterol transporter 1): biochemical pActivity 5.55
- RAB9A (RAB9A, member RAS oncogene family): biochemical pActivity 5.55
- RORC (RAR related orphan receptor C): biochemical pActivity 4.97
- SMN1 (survival of motor neuron 1, telomeric): biochemical pActivity 4.95
- TP53 (tumor protein p53): biochemical pActivity 4.8

Compound: WAY-620496
